bis(5'-nucleosyl)-tetraphosphatase (asymmetrical) activity
Mus musculus, Gene Ontology annotations

Catalysis of the reaction: P(1),P(4)-bis(5'-nucleosyl)tetraphosphate + H2O = NTP + NMP. Acts on bis(5'-guanosyl)-, bis(5'-xanthosyl)-, bis(5'-adenosyl)- and bis(5'-uridyl)-tetraphosphate.

Identifier: GO:0004081
Parent terms: is a bis(5'-nucleosyl)-tetraphosphatase activity
Aspect: molecular function
Evidence codes: IBA biological aspect of ancestor; IEA electronic annotation; ISO sequence orthology; ISS sequence or structural similarity

Genes annotated directly (3):
- Enpp3 (ectonucleotide pyrophosphatase/phosphodiesterase 3): enables, ISS (has input P(1),P(3)-bis(5'-adenosyl) triphosphate(4-); has input P(1),P(4)-bis(5'-guanosyl) tetraphosphate(4-)); ISS; IEA; ISO
- Gars1 (glycyl-tRNA synthetase 1): enables, ISS; IEA; ISO
- Nudt2 (nudix hydrolase 2): enables, IEA; ISS; IBA; ISS PMID:11738085
